Gene list: heterochromatin formation
Species: Homo sapiens
Database: Harmonizome dataset GO Biological Process Annotations 2025
Link: http://amigo.geneontology.org/amigo/term/GO:0031507
Set type: biological process
Association: gene-biological process associations from curated gene annotations
Measurement: association by literature curation

Genes (74):
HMGB1, H1-0, H2AL3, EED, HNRNPU, MACROH2A2, H2AJ, SIRT1, HDAC1, H2AC14, YTHDC1, H2AZ2, LRIF1, H2AP, MACROH2A1, TNP1, HDAC2, MPHOSPH8, BAHD1, TRIP12, EZH1, ZNFX1, H2AC4, HDAC8, EZH2,
SIN3A, CBX3, LMNB1, SMARCA1, H2AC7, CBX1, PPHLN1, POLE3, UBR2, UBR5, MORC2, RB1, BAZ2A, SMARCA4, HMGA2, H2AC25, H2AC11, H2AC12, H2AB1, H2AC1, L3MBTL1, HNRNPK, H2AX, ARB2A, H2AC6,
KMT2D, SMARCA2, LMNB2, H2AB2, H2AC19, SCMH1, UHRF1, SIRT2, LMNA, SMCHD1, NRDE2, SMARCA5, RBM15B, RBM15, H2AC20, MAGI1, H2AZ1, H2AC21, SMARCAD1, METTL3, TASOR, SPTY2D1, CBX5, DNMT3A
